GO term: peptide-methionine (S)-S-oxide reductase activity
Species: Xenopus laevis
Database: Gene Ontology annotations
Description: Catalysis of the reaction: L-methionyl-[protein] + [thioredoxin]-disulfide + H2O = L-methionyl-(S)-S-oxide-[protein] + [thioredoxin]-dithiol.
Identifier: GO:0008113
Synonyms: methionine sulfoxide (protein) reductase activity; peptide-methionine-(S)-S-oxide reductase activity; protein-methionine-S-oxide reductase activity
Parent terms: is a oxidoreductase activity, acting on a sulfur group of donors, disulfide as acceptor; is a catalytic activity, acting on a protein
Aspect: molecular function
Evidence codes: IEA electronic annotation

Genes annotated directly (2):
- msra.2.L (methionine sulfoxide reductase A, gene 2 L homeolog): enables, IEA
- msra.L (methionine sulfoxide reductase A, gene 1 L homeolog): enables, IEA
